# Nobox (NOBOX oogenesis homeobox)

Organism: Mus musculus
Source: DoRothEA, low-confidence levels D and E
Confidence scale: A (highest, curated) to E (lowest, predicted from motifs or co-expression)

Confidence E, positive mode of regulation (550):
Pramel13 Vps45 Asb15 Myom1 Wdpcp Cstf2t Gspt2 Cfap65 Tmem45b Hepacam Pramel48 Prg4 Pcdh11x Etl4 Fer Foxa1 Smarce1 Mid1 Defb20 Coq10b Myo18b Msgn1 Pak4 Atp11b Fshb
Gstk1 Aoah Prss2 Tmem91 Ugt1a1 Arid4b Rab4b Aknad1 Hectd1 Wrap53 Zpld1 Vrk2 Grm4 Cep290 Tbc1d1 Krtap11-1 Cnot3 Oxr1 Fntb Myo3b Pramel11 Gdi2 Pcsk5 Tcf4 Cav2
Or5m10b Cyb5b Sel1l3 Pramel52-ps Tnrc6a Oog2 Slx4ip Armc8 Mlkl Ivd Aifm2 Slc27a6 Cd300lg Arfgef3 Brinp2 Prlr Ralgapb Smc6 Ufm1 Myh9 Il11ra2 Numb Ctif Oog1 Scimp
Or5m10 BC061212 Gas7 Rttn Ogdhl Pank1 Rhobtb3 Mkks Smarca2 Tomm40 Try5 Ccdc3 Mfsd12 Gpr179 Slc9b2 Plp1 Lmo2 Oscar Colq Pramel14 Pramel39-ps Cxcr6 Plaa Gsk3b Bicd1
Entrep1 Dlg3 Trpc4ap Lrrc37a Lpxn Cav1 P2ry13 Syne1 Rab3gap1 Rnf43 Fcamr Dsg1b Anapc15-ps Pramel5 Mgrn1 Mms22l Etf1 Try4 Kars1 Plekhh3 Veph1 Lgi4 Dsg1c Nrcam Atm
Rhag Fn1 Magee1 Ddx11 Arl2bp Sfmbt1 Sh3tc2 Taar5 Tmem260 Mga Zbtb17 Crebrf Cpne1 Traf3ip2 Lmo3 Gabra4 Ankrd54 Slc14a2 Trpc6 Dync2li1 1700102P08Rik Srp54c Tnrc18 Htra4 Xbp1
Tmem69 Nopchap1 Srp54b C87977 Ppp1r8 Bcor Wrn Ptp4a2 Polr3b Krtap4-6 Mrpl51 Il11ra1 Pramel16 Adtrp Oog4 Dusp26 Adgrl3 Hdac9 C87499 Krtap4-8 Pramel17 Suclg2 Trit1 Eif5 Fbxl13
Dlg2 Taf1a Kdm1b Ndufc1 Onecut1 Sox3 Tlcd4 Ccnb3 Sel1l Psat1 Slc24a4 Ttn Pfkm Stra6 Rims2 Acsm1 Bspry Map7 Krt79 Slc13a2 Socs6 Allc Heph Tbc1d10a Nrl
Cdk8 Spag9 Pik3cd Anapc15 Med6 Chrne Pex12 Lca5l Hoxb8 Vapb Tnrc6c Cds1 Rcor3 Hivep3 Prss1 Kctd4 Mpp7 Avpr1a Dnajc2 Nup98 Pir Saraf Ermap Mtdh Fam117a
Tmem18 Fam53b Cdhr1 Rabl3 Dnaaf9 Crppa Acaca Rbfox2 Ccdc171 Gopc Zswim8 Nav3 Med14 Mast4 Pyroxd2 Ift70b Fat4 Or12d17 Rpp21 Ift70a1 Dpp10 Usp20 App Kctd1 Anapc4
Copa Tlx2 Card10 Ttc17 Mobp Or13a1 Kat7 Lpar4 Fgf3 C9orf72 Elmo1 Ccnd1 Cdk14 Cdc27 B9d2 Pcbd1 Ppargc1a Csn3 Or52e2 Unc5d Rab38 Camta1 Pdzd2 Pramel1 Hfe
Chkb Mtss1 Ankrd40 Meis1 Dennd1a Tle4 Snx10 Glb1l3 Usp9y Bnc2 Ptpra Gabrg1 Clcf1 Mrrf Or10g9b Zfp78 Paxbp1 Cdca2 Ccl9 Slc17a2 Zbtb20 Nudcd3 Dctpp1 Prdm12 Slc35f4
Ern2 Adgrf5 Serpinb7 Tchh Tbccd1 Kif5b Csnk1g1 Dcph1 Col3a1 Pcbp2 Mdga1 Clk3 Ttll1 Guf1 D130043K22Rik Oog3 Sec16b Ppp1r36 Or6c3 Dcun1d5 Mos Or4a47 Itgb1bp2 Tmem62 Arl4a
Il23r Nubpl Asb11 Pramel6 Tas2r130 Parp11 Tbc1d12 Sdc2 Depdc1b Ttc7 Golt1b Gng2 Jmjd1c Mon1b Slc7a7 Zfp142 Elf3 G6pc2 Unc13c Zmpste24 Kmt2c Tinag Akt2 Rabgef1 Oscp1
Tmem161a Atp6ap1l Ccdc169 Kctd6 Btbd3 Pdia3 P4hb Cldn2 Rfx3 Kcnj8 Tubgcp4 Nqo1 Sec61a1 Ankrd28 Rsl24d1 Qtrt2 Stac Tek Cobll1 Ddx3y Gcm1 Dsg1a Tdrd3 Neu1 Abtb3
Ell2 Rnf150 Asb8 St3gal4 Tlk2 Sntg1 Or10g7 Ncapd2 H2bc14 Cdh8 Svs3a Pcx Epb41 Enox1 Hdhd2 Mllt6 Lrrc7 Prpf8 Setdb2 Ppp4r1 Stim2 Magi2 Gip Kif6 Patj
Cfap61 Wdr35 Parp2 Tesk2 Nipa2 Opn5 Drgx Zfp638 Tro Nktr Ltbp4 Prss3 Erc2 Papolg Cpq Mat2a Rapgef3 Pip4k2b Mapk8 Dcdc2a Ccdc174 Crb1 Bltp1 Zng1 Eya1
C87414 Scai Pramel12 Kcnn3 Pou6f2 Amigo2 Slc17a1 Stambp Defb34 Gpbp1 Ocln BC005624 Dnase1 Tecta Dcaf11 Pramel15 Pramel7 Apold1 Zbtb18 Mid2 Ttc14 Arhgef18 Ccdc91 Adck1 Vps39
Cog5 Hectd4 Pcyox1l Emb Tbc1d32 Ccdc89 Psmg1 Myh3 Ovch2 Krtap4-9 Nbas U2af1 Shroom3 Pcdh15 Tomm70a Mpped2 Spic Svs3b Ascl3 Tgfbi Cdc25b Zfp691 Pde4d Pramel55 Hoxd4
Lpar6 Tmem11 Or10g9 Atxn1 Slain1 Defb22 Uvrag Ptpn13 Rbms1 Tenm2 Rcbtb2 Kif18b Pramel4 L3mbtl4 Semg1 Try10 Churc1 Abhd16b Vps54 Ogt Anxa10 Srsf11 Crbn Thoc5 Stt3a
Nme9 Wdr27 Neto2 Cep295 Mbtps2 Nxt2 Zfp551 Trdmt1 Nasp Senp6 C130073F10Rik Unc5cl Tsga13 Rex1bd Epyc Il18 Flna Zfp382 Fancd2 Robo1 Tmem256 Abcg1 Rprd1a Defb15 Cep350
Uso1 Zfp64 Krtap1-5 Ubr3 Prkg1 Erg Ccl6 Zmym2 Kcnab1 Prpf4b BC080695 Krt25 Shcbp1 Sohlh2 Nrg3 Srp54a Gapvd1 Trim38 Recql Slc35d1 Cnot1 Map7d3 Ibtk Ift70a2 Rsad2
